microRNA set: cortical cytoskeleton
Species: Homo sapiens
Database: miEAA, miRPathDB GO Cellular component mature

microRNAs (22):
hsa-miR-5194, hsa-miR-331-3p, hsa-miR-31-5p, hsa-miR-1-3p, hsa-miR-4505, hsa-miR-4684-3p, hsa-miR-222-3p, hsa-miR-486-3p, hsa-miR-5787, hsa-miR-6753-5p, hsa-miR-193b-3p, hsa-miR-1914-5p, hsa-miR-93-3p, hsa-miR-484, hsa-miR-1178-3p, hsa-miR-6738-5p, hsa-miR-149-5p, hsa-let-7b-5p, hsa-miR-3136-3p, hsa-miR-1914-3p, hsa-miR-324-5p, hsa-miR-23b-3p
